# HAEMATOXYLIN

Organism: Homo sapiens
Source: DGIdb

Targets (26):
- KDM4A (lysine demethylase 4A): DTC
- APEX1 (apurinic/apyrimidinic endodeoxyribonuclease 1): DTC
- POLB (DNA polymerase beta): DTC
- HPGD (15-hydroxyprostaglandin dehydrogenase): DTC
- POLK (DNA polymerase kappa): DTC
- FEN1 (flap structure-specific endonuclease 1): DTC
- PLK1 (polo like kinase 1): DTC
- MAPK1 (mitogen-activated protein kinase 1): DTC
- FGB (fibrinogen beta chain): DTC
- ALPL (alkaline phosphatase, biomineralization associated): DTC
- POLI (DNA polymerase iota): DTC
- ALOX15 (arachidonate 15-lipoxygenase): DTC
- ALPI (alkaline phosphatase, intestinal): DTC
- CDK5R1 (cyclin dependent kinase 5 regulatory subunit 1): DTC
- ALPG (alkaline phosphatase, germ cell): DTC
- MPI (mannose phosphate isomerase): DTC
- ALDH1A1 (aldehyde dehydrogenase 1 family member A1): DTC
- VDR (vitamin D receptor): DTC
- CDK5 (cyclin dependent kinase 5): DTC
- HSD17B10 (hydroxysteroid 17-beta dehydrogenase 10): DTC
- ADAMTSL4-AS1 (ADAMTSL4 antisense RNA 1): DTC
- KDM4E (lysine demethylase 4E): DTC
- POLH (DNA polymerase eta): DTC
- BAZ2B (bromodomain adjacent to zinc finger domain 2B): DTC
- WRN (WRN RecQ like helicase): DTC
- MAPT (microtubule associated protein tau): DTC
